HP_DECREASED_CIRCULATING_CERULOPLASMIN_CONCENTRATION
Homo sapiens, MSigDB 2026.2.Hs, Human Phenotype Ontology

Decreased circulating ceruloplasmin concentration. The concentration of ceruloplasmin in the blood circulation is below the lower limit of normal. []

Exact source: HP:0010837

Members (9):
AP1B1, AP1S1, ATP7A, ATP7B, COG2, CP, SLC33A1, VMA12, VMA22
